Signature: Colon_Grade06_621genes
Species: Homo sapiens
Database: GeneSigDB
Description: Supplementary Table 9.  Expression fold-change and mapping position for those genes found to be differentially expressed between the 10 Mucosa0 and 10 Mucosa1 with a p<1e-7.
Tissue: Colon
Study organism: Human
Platform: Custom cDNA Array
Source paper: PMID 16397240, SuppTable91

Genes (439):
XPO1, SLC2A11, EEF1D, UNC13B, YWHAZ, PYY2, DSG3, APRT, CAT, MFSD11, MAN2A1, FH, SRSF10, BLZF1, CAP1, TGFBR1, TSPAN10, NPAS1, MAT2B, RAB5A, MRE11, CNFN, LST1, WSB2, MPHOSPH10,
THOC2, GLT8D1, MAS1, CPA5, IPO8, RABGGTB, PTPN12, SLC4A1AP, TRA2A, KLC2, SIX1, DHX36, TP53BP2, PLEKHN1, DHX15, SNX5, HADHB, ANTXR2, LY6G6C, NR2C1, KIRREL1, TOR3A, ECT2, RAB37, KIF21A,
ZUP1, MICAL3, CDC16, EIF5B, PKIG, ZNHIT6, AL731567.1, SYPL1, TWF1, KRTAP4-8, C8B, CAPNS2, TARBP1, ACTB, TCP1, DTD2, PPP4R1, ELAPOR1, AMPD1, BLTP2, BMI1, WBP1, TOR1B, SP3, BRSK1,
CSTB, PHB1, PHKG1, CRYZ, NOLC1, TMED10, SMG1, PSG1, FBXO3, CTNNBL1, PTPN5, CA1, UQCRQ, FUBP3, OSBP, TFG, CASP6, VRK3, URI1, LPP, TRNT1, TJP2, TM9SF2, WDR75, IRF6,
TSN, LMTK2, HDLBP, A1BG, WNT2, CROT, PDYN, RNPEP, MAGEB18, AE000661.11, MPPED1, DYNLT3, HMGB1, SYNGR4, PYGO2, YWHAH, NTRK3, SLC25A36, SSR4, CAPZA1, RIPPLY1, ARRDC1-AS1, TERF2IP, C9orf163, UHMK1,
PRDX3, HSPA4, PPFIBP2, EPC1, AL691479.1, CEP192, PEX16, SCAF1, CIAO1, SHC1, AE000660.18, MYO6, ADAM21, LAMB1, CLASP2, CCNL2, BICD2, POLDIP3, STXBP3, PSMC2, MAP1LC3A, CTBP1, UBA2, SFN, FBXO5,
DCBLD1, OAT, HDGF, FAM3C, ACADM, PSMC6, CCDC88A, GNB5, STAB1, AP3B1, KHDC4, ZC3H7A, KRT5, MTRF1L, GNL2, TCF12, SMC3, MFN1, CDK8, ITGA6, WDR82, LILRB2, EPB41L2, SMNDC1, DNASE1,
FBH1, SYT3, MKRN2, GPAM, KPTN, ADAM9, SOAT1, TBCC, PDCD4, RO60, GABPB2, GPD1, SOAT2, WNT6, AC084198.1, RCC2, GOLGA5, PTPRS, LBR, VMP1, SLC19A3, VIP, KRTAP4-11, PSMD11, SHOC2,
SEMA6C, CASC3, DERL1, FGF19, LASP1, GNS, TXNDC11, WASL, MFN2, EPRS1, PCDHGC3, SRPK1, RPN1, SETX, MAP7, FADD, DMTF1, ARCN1, SOWAHC, NUCLEOLIN, PCYT1B, ETV5, DOT1L, MAP3K5, KBTBD7,
NFKB1, NEU2, HSD17B12, IARS2, OGDHL, RSRC2, PDIA4, HIF1A, ELAVL1, HNF4G, GORASP2, OXT, IL33R, KLF9, HK3, ZNF333, KCNB2, BCL2L13, ASPH, ZNF134, TMEM125, KCTD3, PPP1R26, XRN2, DOCK7,
MED21, PGLYRP2, CSPP1, GRSF1, RAB39B, FEZ2, APOL4, USP6NL, SPHAR, NTN4, TFB2M, PHIP, PGM3, M6PR, TMOD3, CNNM1, CCND2, HACD2, WAC, NAPG, EPHB1, ABI3, HDAC1, SMARCB1, CCL8,
C6orf62, CACNG7, MYO1F, RAB1A, TACC1, ASCL1, MORF4L2, ANKMY1, RBBP7, AOAH, WASHC5, DLD, CD52, CNOT10, NUP58, ZNF189, RN7SK, KLF5, HMGN4, NUP153, LONP1, CCT5, GPD1L, NUCB2, ANAPC7,
MMGT1, SNCB, ETF1, ZBED4, COG3, IK, UFL1, DYRK1A, TVP23B, DNAJC3, DDX18, VDAC1, PRMT3, EML4, CBX1, CIC, GCLC, CTSC, PTP4A2, RBM3, PPP2CB, FIP1L1, ARFGAP3, LYPLA1, BZW1,
HPS3, MAT2A, DDX3X, MFAP1, MYO1E, HTR6, SDC1, FUBP1, RALBP1, FNDC8, ARHGAP21, UPF3A, ACADVL, RNGTT, CSTF3, ELOVL6, ATR, COG2, PUM3, SEC24A, CUL2, TEAD1, CHORDC1, RNF145, CMTM6,
SLC35B3, MYO1B, SLAMF8, CCNT2, LPIN2, RNF114, PPP2R2A, ARHGDIB, ZFP62, EPB41, WDR26, PCNA, DPEP3, MOBP, RAPSN, POLR3F, ARID1A, RARS1, SLC2A10, AARSD1, NUP98, SEPHS2, ACTR3, RTL6, ZZZ3,
USP1, TNKS2, CD84, RALY, PAM, CFAP206, SRSF7, RNF4, GSG1, ALG2, XRCC5, TARS1, CYP2D7, UROS, STX10, MS4A2, CHRM4, RPS6KB1, ANAPC5, FYTTD1, KIF3B, SLC30A5, QTGAL, USP3, NOTCH2,
TRPM1, BAZ1A, GMFG, KAT5, TYROBP, ENC1, MTO1, TSPYL1, EIF2AK3, ACOT8, PEX11B, PKP2, ANKRD23, RAB10, DSP, IDH3A, TRIM55, COPB2, SUCLG2, GTF2E1, NPY, BRD4, CCDC186, TCERG1, SEC24D,
TNR, ACTL6A, MARCHF6, ATF2, HELZ, CHD6, HIPK1, PCNX4, LRP11, MTRR, TSR1, SS18, DHX9, GLUL
